Disease: Right ventricular failure
Species: Homo sapiens
Database: DisGeNET, all sources
UMLS: C2939447
Class: Disease or Syndrome

Score 0.1 to 0.3 (7):
- ATRX (ATRX chromatin remodeler)
- BMPR2 (bone morphogenetic protein receptor type 2)
- DAXX (death domain associated protein)
- MYH7 (myosin heavy chain 7)
- SDHD (succinate dehydrogenase complex subunit D)
- TTN (titin)
- SELENON (selenoprotein N)

Score below 0.1, mostly text-mined (21):
CRP AGT AGTR1 ATM CCR3 CCR8 ACE HTR2B IGF1 MAP4 MME PPARG TNF CXCR4 SLC33A1 POSTN ADAMTS8 WIPI1 MIR21 MIR223 PGR-AS1
